Bronchiectasis
Homo sapiens, Harmonizome dataset CTD Gene-Disease Associations

A bronchial disease that is a chronic inflammatory condition of one or more bronchi or bronchioles marked by dilatation and loss of elasticity of the walls resulting from damage to the airway wall leading to the formation of small sacs on the bronchial wall and impairment of cilia mobility in the lung. Inflammation of the bronchial wall increases mucus secretion which serves as a breeding ground for bacteria. Bronchiectasis is caused by repeated respiratory infections, immune deficiency disorders, hereditary disorders (cystic fibrosis or primary ciliary dyskinesia), mechanical factors (inhaled object or a lung tumor) or inhaling toxic substances. (Human Disease Ontology, DOID_9563)

Link: http://ctdbase.org/detail.go?type=disease&acc=MESH:D001987
Set type: disease
Association: gene-disease associations by manual literature curation
Measurement: association by literature curation

Genes (3):
TNF, ICAM1, SERPINA1
